Phenotype: oxidative stress resistance: decreased (1,1'-azobis(N,N-dimethylformamide))
Species: Candida albicans SC5314
Database: Candida Genome Database phenotype annotations
Parent terms: is a oxidative stress resistance: decreased

Genes whose perturbation gives this phenotype (1):
- PHO4 (phosphate-sensing transcription factor): null, homozygous diploid, systematic mutation set PMID:27458452
